neurofilament cytoskeleton organization (GO:0060052)
Mus musculus, miEAA, GO Annotations indirect mature

microRNAs (21):
mmu-miR-1b-5p, mmu-miR-377-3p, mmu-miR-223-3p, mmu-miR-26a-5p, mmu-miR-124-3p, mmu-miR-17-5p, mmu-miR-451a, mmu-miR-3073a-5p, mmu-miR-466f-3p, mmu-miR-324-3p, mmu-miR-686, mmu-miR-3059-5p, mmu-miR-19b-3p, mmu-miR-541-5p, mmu-miR-425-5p, mmu-miR-466m-3p, mmu-miR-301b-3p, mmu-miR-466o-3p, mmu-miR-433-3p, mmu-miR-758-3p, mmu-miR-470-5p
